Organism: Caenorhabditis elegans
Source: WormEnrichr library Phenotypes WormBase 2018
Set type: genes associated with a phenotype

Genes (27):
nid-1, stau-1, magi-1, K01A6.18, F41D9.11, tag-273, glr-1, nmr-1, F55A4.4, F35C8.8, nmr-2, unc-43, unc-86, tdc-1, wrk-1, hda-4, K11E8.7, mbr-1, tag-234, add-1, slo-1, jnk-1, Y57G11A.226, jkk-1, ccdc-149,
set-30, crh-1

Gene set: memory retention defective WBPhenotype:0001785
